Gene list: Mouse 371 Peri
Species: Mus musculus
Database: Enrichr library Allen Brain Atlas 10x scRNA 2021
Set type: marker genes of a cell type
Resource: https://portal.brain-map.org/

Up-regulated or higher (44):
P2ry14 Sdc2 Pitpnc1 Rgs5 Airn Igsf8 Col4a1 Lims1 Pde8b Dtx3 Myo1b Dock6 Tmod3 Vcl Tbc1d1 Atp1a2 Arhgap42 Cald1 Plce1 Septin4 Apbb2 Slc30a10 Il34 H3f3b Plxdc2
Malat1 Morrbid S1pr3 Dennd2b Plcl1 Mast4 Lamc1 Lama2 Rbm39 Rbms1 Nbl1 Eif4ebp2 Gng11 Dlc1 Fry Tnfaip1 LHFP Son Cst3

Down-regulated or lower (419):
1110004F10Rik Abi2 AC154200.1 Acadl Actg1 Actr2 Actr3 Adgrl3 Aff4 Akr1a1 Akt3 Aldoa Ambra1 Ank2 Ankrd11 Ankrd17 Anks1b Aplp2 App Arb2a Arf1 Arf4 Arf5 Arglu1 Arhgap26
Arid4b Arih1 Arln Arpp19 Asap1 Ash1l Asxl2 Atp2a2 Atp2b1 Atp2c1 Atp5f1a Atp5f1e Atp5if1 Atp5mc2 Atp5mg Atp5mj Atp5pf Atp6v1g1 Atrx Atxn1 Atxn7l3b B230219D22Rik B3galt1 BC031181 Bclaf1
Birc6 Braf Brd4 Brk1 Brwd1 Bsg Btbd9 Btrc Calm1 Calm2 Calm3 Camk2n1 Camta1 Cbx5 Cdc42 Cdc42bpa Cdc50a Cdh2 Cds2 Celf1 Celf2 Cfl1 Chd9 Chn1 Clock
Cnbp Cnot4 Cnot6 Cops9 Cox14 Cox6a1 Cox6b1 Cox6c Cox7a2 Cox7a2l Cox7c Crebbp Csde1 Csnk1a1 Csnk1e D8Ertd738e Ddah1 Ddx3x Ddx5 Ddx50 Dennd1a Dhx30 Dip2c Dlgap1 Dnajb6
Dpysl2 Dst Dusp3 Dync1i2 Dynll1 Dynlrb1 Eef1g Eef2 Eif4a2 Eif4g2 Eif4g3 Eif4h Eif5a Eloc Exoc4 Exoc6b Fam174a Fau Fbxl17 Fbxo11 Fgfr2 Fis1 Fkbp1a Frmd4a Fto
Gabarap Gabarapl1 Gabarapl2 Gdi2 Glrb Gm10036 Cycs Gm10073 Gm10076 Gnas Gnb1 Gng2 Gpatch8 Gphn Gpx4 Gsk3b H2az1 Heph Herc1 Hivep2 Hmgb1 Hnrnpa2b1 Hnrnpk Hnrnpr Hnrnpu
Hsbp1 Hsp90ab1 Hspa8 Ift20 Igf1r Iscu Bri3 Kalrn Kansl1 Kcnip4 Kmt2e Krit1 Lcor Lncpint Lrrc4c Lsamp Luc7l2 Macf1 Map2 Map4 Mapk1 Mapre2 Mapt Mbd5 Mbnl2
Mcrip1 Mecp2 Med28 Mettl23 Mllt10 Mrfap1 Mrps24 mt-Nd3 mt-Nd5 Psap Mtcl1 Mtdh Mtpn Mycbp2 N4bp2l2 Naca Ncald Nckap1 Ncoa2 Ndufa2 Ndufa7 Ndufa8 Ndufb10 Ndufb9 Ndufs4
Ndufv3 Nedd4 Nedd8 Nenf Nf1 Nfat5 Nipbl Nkain2 Nktr Nlrc4 Nrg1 Nsd1 Nsd3 Nucks1 Nudcd3 Oaz1 Orc5 Oxct1 Pafah1b1 Paip2 Pam Pan3 Pbx1 Pcbp2 Pcmt1
Pcnp Pde4b Pfdn5 Phf21a Pik3ca Pja2 Pkia Pkm Pnisr Polr1d Ppdpf Ppia Ppm1e Ppp1ca Ppp1cb Ppp2r5c Ppp3ca Prickle1 Prickle2 Prkar1a Prpf4b Psmd11 Ptges3 Ptms Ptprd
R3hdm1 Rab10 Rab11b Rab14 Rab2a Rab6a Rab7 Rabgap1l Rac1 Rack1 Ralgapa1 Rapgef2 Rapgef4 Rasal2 Rbbp6 Rbfox1 Rbm25 Rbm26 Rere Rheb Rmdn1 Rnf7 Rock1 Rock2 Rpl10a
Rpl11 Rpl14 Rpl17 Rpl18 Rpl18a Rpl19 Rpl21 Rpl22 Rpl23 Rpl24 Rpl26 Rpl27-ps3 Rpl27a Rpl28 Rpl29 Rpl32 Rpl34 Rpl35a Rpl35rt Rpl36 Rpl37 Rpl37a Rpl39 Rpl4 Rpl5
Rpl6 Rpl7 Rpl8 Rplp0 Rplp1 Rps10 Rps11 Rps14 Rps15 Rps16 Rps18 Rps18-ps5 Rps19 Rps20 Rps23 Rps24 Rps25 Rps26 Rps27a Rps28 Rps3 Rps3a1 Rps4x Rps5 Rps6
Rps9 Rpsa Rrm2b Rsbn1l Rsrc2 Rsrp1 Rtn4 Sbf2 Scmh1 Sdha Selenok Sem1 Serf2 Serinc1 Serpini1 Setd5 Sf3b1 Sik3 Skp1 Slc16a2 Slc25a3 Slc25a4 Smdt1 Snhg11 Snrnp70
Snx3 Sorbs1 Sorcs1 Sort1 Spag6l Spag9 Spop Spred2 Srp14 Srrm2 Srsf11 Srsf3 Ssh2 Stag1 Strn3 Sumf1 Sumo1 Sumo2 Syne1 Syt1 Taf1c Tecpr2 Thra Tma7 Tmcc1
Tmem234 Tmsb10 Tnks2 Tnrc6b Tnrc6c Tom1l2 Tpi1 Tpt1 Tra2a Tra2b Trappc6b Trappc9 Trim44 Tsc22d1 Ttc14 Txn2 Uba52rt Ubb Ube2d2a Ube2d3 Ube3a Ubn2 Ubr3 Uhrf2 Uqcr10
Uqcr11 Uqcrh Uqcrq Usp34 Vamp2 Vapa Vmp1 Wbp2 Wdfy3 Wdr89 Wnk1 Ypel3 Ywhab Ywhae Ywhaq Ywhaz Zbtb7a Zfp706 Zmynd8
